GO term: female courtship behavior
Species: Rattus norvegicus
Database: Gene Ontology annotations
Description: The behavior of a female, for the purpose of attracting a sexual partner.
Identifier: GO:0008050
Synonyms: female courtship behaviour
Parent terms: is a courtship behavior; is a female mating behavior
Aspect: biological process
Evidence codes: ISO sequence orthology

Genes annotated directly: acts upstream of or within, ISO (4):
Thra, Thrb, Trpc2, Xndc1n
